Organism: Homo sapiens
Source: Harmonizome dataset Pathway Commons Protein-Protein Interactions
Set type: interacting protein
Association: protein-protein associations from low-throughput or high-throughput protein-protein interaction data
Measurement: association by data aggregation

Genes (131):
PIK3R1, FYN, ITK, LCK, FGF9, DAAM1, GRB2, FGF17, ADAM10, MAPK1, ABI2, RFTN1, RHOA, TEC, FGF16, AKT1, CD63, CD86, IGHD, SLC3A2, LAT, CPSF6, CBLB, CNTRL, ECT2,
GAB1, LCP2, FGFR1OP2, FGF2, VAV3, HLA-A, CD22, FGF19, SHC1, HLA-DRB1, PDIA6, FGF6, CD9, CBL, FGF5, GTF2I, PLCG2, LAT2, ITGB1, AKT3, WASF3, CD80, FGF7, IGLC3, ZMYM2,
FGF1, CYFIP2, PTGFRN, CD247, IGLC2, ABI1, TSPAN14, RAC1, BRK1, LYN, FGFR3, MYO18A, SH3KBP1, FCGR2A, KLB, IGKV1-5, IFITM1, CEP43, BCR, SYK, TFRC, IGLC6, IGKV4-1, VAV2, FCGR3A,
SOS1, IGLL1, CD81, FGF8, MCAM, KL, PDPK1, FGF22, FCGR1A, BTK, VAV1, ABL1, IGSF8, CR2, ITGA6, IGHM, TRIM24, GAB2, CD79B, LRRFIP1, NCKAP1, FGF20, PIK3R3, AKT2, FGF18,
WASF2, MME, CD79A, ANXA6, BAIAP2, TXK, IGHG2, IGLC1, CD3G, FGFR2, PLCG1, SLC44A1, FGF3, BLNK, CUX1, IGHG3, CD82, FGFR4, GRAP2, IGKC, FGF23, WASF1, FGF10, IGHG4, FGFR1,
GALK1, CD28, ARID3A, FGF4, TSPAN9, IGHG1

Gene set: CD19
CD19 molecule. Lymphocytes proliferate and differentiate in response to various concentrations of different antigens. The ability of the B cell to respond in a specific, yet sensitive manner to the various antigens is achieved with the use of low-affinity antigen receptors. This gene encodes a cell surface molecule which assembles with the antigen receptor of B lymphocytes in order to decrease the threshold for antigen receptor-dependent stimulation. [provided by RefSeq, Jul 2008] (NCBI Entrez Gene Database, 930)
Link: http://www.ncbi.nlm.nih.gov/gene/930
